Relations of Homo sapiens IFNAR2 in curated interaction databases, through Pathway Commons

IFNAR2 interacts with APEX1 (BioGRID) [PMID 28986522]; CNTN1 (IntAct) [PMID 21969550]; CREBBP (IntAct/BioGRID) [PMID 17923090]; DCST1 (BioGRID) [PMID 35794827]; EP300 (IntAct) [PMID 17923090]; GRAP2 (IntAct/BioGRID) [PMID 26186194, 28514442, 33961781]; HERC4 (BioGRID) [PMID 35794827]; IFNA1 (DIP) [PMID 10395669]; IFNA13 (DIP) [PMID 10395669]; IFNA2 (IntAct/DIP/BioGRID/HPRD) [PMID 10339405, 10395669, 10984492, 21854986]; IFNA5 (DIP/HPRD) [PMID 10395669]; IFNA8 (DIP/HPRD) [PMID 8969169, 10395669]; IFNAR1 (IntAct/DIP/BioGRID/HPRD) [PMID 8969169, 15389589, 21854986, 24075985, 26008745]; IFNB1 (DIP/HPRD) [PMID 10395669]; IFNW1 (IntAct) [PMID 21854986]; IRF9 (IntAct/BioGRID) [PMID 17923090]; JAK1 (BIND/IntAct/BioGRID/HPRD) [PMID 12133952, 12960323, 16710296, 29997210]; MID1 (BioGRID) [PMID 35794827]; MKRN2 (BioGRID) [PMID 35794827]; PDE4D (BioGRID) [PMID 24333668]; PDLIM1 (BioGRID) [PMID 33961781]; PPP1R3B (IntAct/BioGRID) [PMID 21988832]; PRKAR2A (BioGRID) [PMID 24333668]; PRKCB (HPRD) [PMID 16000408]; RACK1 (BIND/IntAct/BioGRID/HPRD) [PMID 11046044, 11301323, 12960323].
IFNAR2 interacts with RING1 (BioGRID) [PMID 35794827]; RNF40 (BioGRID) [PMID 35794827]; STAT1 (IntAct/BioGRID/HPRD) [PMID 9121453, 11301323, 29997210, 32123171]; STAT2 (IntAct/BioGRID/HPRD) [PMID 9121453, 11786546, 17923090, 28165510, 32092142, 35258551]; STAT3 (HPRD) [PMID 12105218]; STUB1 (BioGRID) [PMID 35794827]; TRIM21 (BioGRID) [PMID 35794827]; TRIM25 (BioGRID) [PMID 35794827]; TRIM69 (BioGRID) [PMID 35794827]; TYK2 (BIND/HPRD) [PMID 12960323]; USP18 (IntAct/BioGRID/HPRD) [PMID 16710296, 27716962, 28165510, 32092142, 35258551]; XIAP (BioGRID) [PMID 35794827].
IFNAR2 is in a complex with IFNA1 (IntAct) [PMID 12040185, 14681455, 15561601, 23046138, 30936491]; IFNA10 (IntAct) [PMID 12040185, 14681455, 15561601, 23046138, 30936491]; IFNA13 (IntAct) [PMID 12040185, 14681455, 15561601, 23046138, 30936491]; IFNA14 (IntAct) [PMID 12040185, 14681455, 15561601, 23046138, 30936491]; IFNA16 (IntAct) [PMID 12040185, 14681455, 15561601, 23046138, 30936491]; IFNA17 (IntAct) [PMID 12040185, 14681455, 15561601, 23046138, 30936491]; IFNA2 (IntAct/CORUM) [PMID 12040185, 14681455, 15561601, 21854986, 23046138, 30936491]; IFNA21 (IntAct) [PMID 12040185, 14681455, 15561601, 23046138, 30936491]; IFNA4 (IntAct) [PMID 12040185, 14681455, 15561601, 23046138, 30936491]; IFNA5 (IntAct) [PMID 12040185, 14681455, 15561601, 23046138, 30936491]; IFNA6 (IntAct) [PMID 12040185, 14681455, 15561601, 23046138, 30936491]; IFNA7 (IntAct) [PMID 12040185, 14681455, 15561601, 23046138, 30936491]; IFNA8 (IntAct) [PMID 12040185, 14681455, 15561601, 23046138, 30936491]; IFNAR1 (IntAct/CORUM) [PMID 10049744, 10493588, 12040185, 12391192, 14681455, 15561601 and 4 more]; IFNB1 (IntAct/CORUM) [PMID 10049744, 10493588, 14681455, 15561601, 23046138, 30936491]; IFNE (IntAct) [PMID 14681455, 23046138, 23449591, 30936491]; IFNK (IntAct) [PMID 12391192, 14681455, 23046138, 30936491]; IFNW1 (IntAct/CORUM) [PMID 14681455, 15561601, 21854986, 23046138, 30936491]; JAK1 (IntAct) [PMID 10049744, 12039028, 12040185, 12391192, 14681455, 15541651 and 5 more]; TYK2 (IntAct) [PMID 10049744, 12039028, 12040185, 12391192, 14681455, 15541651 and 4 more].